Organism: Homo sapiens
Source: Harmonizome dataset DisGeNET Gene-Disease Associations
Set type: disease
Association: gene-disease associations curated from genetic association studies
Measurement: genetic association by data aggregation from genome-wide association and other genetic association studies

Genes (39):
- ACACA (acetyl-CoA carboxylase alpha)
- ACTB (actin beta)
- ADAMTS13 (ADAM metallopeptidase with thrombospondin type 1 motif 13)
- ALDH2 (aldehyde dehydrogenase 2 family member)
- ATP2A1 (ATPase sarcoplasmic/endoplasmic reticulum Ca2+ transporting 1)
- B3GNT1
- BMS1 (BMS1 ribosome biogenesis factor)
- CACNA1S (calcium voltage-gated channel subunit alpha1 S)
- CHKB (choline kinase beta)
- DNM2 (dynamin 2)
- ELANE (elastase, neutrophil expressed)
- EPHA3 (EPH receptor A3)
- FKBP1A (FKBP prolyl isomerase 1A)
- FKRP (fukutin related protein)
- FKTN (fukutin)
- IL17A (interleukin 17A)
- IL6 (interleukin 6)
- ITGA7 (integrin subunit alpha 7)
- LARGE1 (LARGE xylosyl- and glucuronyltransferase 1)
- LMNA (lamin A/C)
- MED25 (mediator complex subunit 25)
- MYH7 (myosin heavy chain 7)
- MYL3 (myosin light chain 3)
- MYOT (myotilin)
- NFATC1 (nuclear factor of activated T cells 1)
- POMGNT1 (protein O-linked mannose N-acetylglucosaminyltransferase 1 (beta 1,2-))
- POMT1 (protein O-mannosyltransferase 1)
- PRKAA1 (protein kinase AMP-activated catalytic subunit alpha 1)
- PRKAA2 (protein kinase AMP-activated catalytic subunit alpha 2)
- PRKAB1 (protein kinase AMP-activated non-catalytic subunit beta 1)
- RUNX2 (RUNX family transcription factor 2)
- RYR1 (ryanodine receptor 1)
- RYR2 (ryanodine receptor 2)
- SCN5A (sodium voltage-gated channel alpha subunit 5)
- SELENON (selenoprotein N)
- SIRT1 (sirtuin 1)
- SLC26A3 (solute carrier family 26 member 3)
- STK11 (serine/threonine kinase 11)
- TNNI3K (TNNI3 interacting kinase)

Set: Central Core Myopathy (Disorder)
Link: https://www.disgenet.org/browser/0/1/0/C0751951
